# PMC5771393-ACEL-17-na-s003.xlsx-FOXO1 Correlation Pos-HUGO FOXO1

Organism: Homo sapiens
Source: Enrichr library Rummagene transcription factors
Set type: gene sets mined from supplementary tables of open-access papers
Resource: https://rummagene.com/

Genes (423):
PYHIN1, TNFRSF10A, TXNIP, ACKR3, HBP1, KCTD12, ATP13A4, MYOT, PIEZO1, FERMT3, FLNA, TMEM123, DDB2, ITPKB, ITPR2, MGST1, PRORP, DOK1, GEMIN5, TMBIM1, MLH3, PICK1, LYVE1, GGT5, SERPINH1,
PLPP1, SMOC1, GLIS3, DSC2, MTHFD2, APPL2, KRT4, RANBP3L, TNFRSF10D, TRIP6, PIK3R5, IFITM2, TM4SF1, NCOA3, CPNE3, IGSF11, PIM1, ANTXR2, TNFRSF10C, SLC1A3, PALLD, LCP1, ADORA3, SLC11A1, EVI2B,
CD44, DTNA, SEMA6D, FCGR3A, LMNTD1, MT4, HLA-DMB, IL1R1, MVP, C1QC, PLSCR1, SLC52A3, ITGB8, TOR1AIP1, GOLIM4, UCP2, PLPP5, IKZF2, CUBN, PCK1, ANGPT2, PPFIA1, IRF2BP2, SLC7A2, PRDX6,
MNDA, PLXDC2, FBXL7, CDC42EP4, OSBPL11, LAMB2, PPP1R13L, SH3BP4, MYD88, FGFRL1, SLC2A1, IFI30, AASS, IL4R, ACSL5, SYTL4, ZHX3, SERTAD3, MT1X, KMT2A, C1S, TPCN1, CFB, PPA1, PIGV,
GNS, IL13RA1, SORBS1, POLR2A, LYZ, DDIT4, PYGL, DYSF, ZBTB20, GMFG, TGFBR3, SMAD9, EFCAB3, TMEM94, AKAP8L, OXTR, HDAC7, NFKBIA, PTPN6, KAT2B, SLCO1C1, WLS, BCL2, ANXA2, CAPN2,
MTM1, FAM114A1, LAMP1, CALCOCO2, ACSM5, CYP4V2, LTBR, ABCA1, TGFBR1, TGIF1, KLF15, DNAJC1, SLC41A1, STX2, MICU2, PTCH1, NPAS3, HAMP, FNDC3B, UBR5, SLC3A2, TRIM56, DERA, SAP30, STK3,
ATOH8, IFITM3, ABCC9, PECAM1, MS4A6A, LIMK2, FAM193A, AZGP1, TNPO1, CD163, ABHD4, VAMP3, TAGLN2, STARD8, PLAC8, B2M, HIF3A, DOCK5, HP1BP3, CAV1, STOM, PNN, LTBP1, DCAKD, VIM,
SLC43A3, KAT6A, ADIPOR2, GPRC5B, SEMA4B, IZUMO4, ERBIN, CAT, ECE1, VAT1, TBC1D2, CRB1, SMOX, TNFRSF10B, PIWIL4, SMC1A, IL33R, ICAM1, MED12, MAP3K8, DPYD, MAP3K20, TBL1Y, SLC39A12, TSPAN6,
TNFRSF1A, SS18, HSPB1, ARID4A, BEST1, CD109, AHCYL2, DICER1, TSPO, TCF7L2, NUPR1, SPP1, MYOM1, SOD3, NDST1, SP1, KLC1, RELA, USP54, CDH20, CTNNBL1, TPD52L1, PARP4, CMTM3, SLC4A5,
C1R, FCGR2B, STAB1, MYOF, CTDSP2, WDR59, SLC8B1, RNF213, NADK2, ARAP1, BAZ2A, GUSB, NBR1, IGFBP7, C2CD2, DPF2, EFNA1, SSPN, EVA1C, DAG1, TCF12, LRIG3, HMOX1, KIF19, PLIN1,
LBR, CTSB, REST, PRDM16, SPATA13, CLIC1, SOX9, GNAI3, F8, OSMR, ZBTB40, TNFRSF11B, PREX1, PLXNB1, SQOR, MR1, ASPH, FNDC3A, NPC2, VSIG4, KIAA1328, LY96, FAXDC2, GRAMD2B, MT2A,
BCAR3, TREM2, CD93, TLR4, UNG, PLOD2, PLSCR4, ACSS3, CYBRD1, ZFP36L1, LRAT, IQGAP1, ARHGAP21, STAT3, EMP3, TMPRSS5, EDN1, AQP4, TRAF6, IRAK4, UNC93B1, PRKD3, FCGR3B, SELL, MKLN1,
MPZL2, C3AR1, SLC14A1, TJP1, PHYHD1, ARHGEF6, SWAP70, SBDS, CTSO, ZC3HAV1, DCTN4, WASF2, NHLRC2, TNFAIP3, ANXA1, RCBTB1, ANXA2P2, GPKOW, BAZ1A, STARD3, LSS, YAP1, DSE, ABCD4, GAA,
EPS8, GPR65, VAMP8, MS4A6E, FCGR2C, TOB2, SLC44A2, ANGPTL4, GMPR, KDM6A, SASH1, ITGA6, CBFB, MXI1, AQP1, EMX2, LRRC8A, NEO1, CFAP54, TPM3, ALDH1L1, CHST3, SERPINA1, GCLC, CEBPD,
CD99, TAP1, TRIOBP, SUN2, SGMS1, CYB5R3, SRGN, PAPLN, AHCYL1, BCL6, PTTG1IP, RHBDF2, PCF11, CBR1, BDH2, C3, ATP11C, CPQ, ARAF, TRPS1, PCDHGC3, RFX4, KLHDC1, FCGBP, ARRDC3,
TGFB2, RHBDD1, C1QB, MSN, CTSC, FCGR2A, TNRC6B, HCLS1, PRSS23, IRF2, TPP1, TBL1X, PDK4, GNG12, CLU, ITGB4, PHF3, PLXNB3, LMOD1, SGK1, PLCD1, SERPINA3, ACACB, HIPK3, ITPRIP,
ASXL1, ARPC1B, H1-4, FGFR2, TGM2, ZEB2, RCL1, SERPING1, RFX2, PLA1A, PIK3AP1, TCTN1, EMP1, TRAF3IP2, IGF1R, CAMKMT, ARHGEF10, RPGR, CDAN1, MARCHF3, PIK3IP1, NPL, CYBB

Study: PMC5771393
